Organism: Homo sapiens
Source: GTRD 20.06 (part 6 of 8)
Method: at least one ChIP-seq meta-cluster of the factor in the promoter, -1000 to +100 bp from the transcription start site

Bound genes, continued:
PER1, SAMHD1, SPICP4, SNX16, KARS1P1, ADAT2, ANKRD36C, ENSG00000248846, SH3RF2, AL359710.1, CDK16, BRDT, TGFB3, RPS2P34, CPSF2, CEACAM21, WDTC1, ENSG00000274732, AL592146.1, SFRP4, ENSG00000228432, LIPT2, AC093668.2, SIPA1L2, SETD1A,
MRPL36, CHMP2A, AC134312.3, MMACHC, ENSG00000235420, ENSG00000228175, GH1, ENSG00000254333, PPARD, ENSG00000258968, ENSG00000214867, MED11, ENSG00000279227, KIF13B, ARMC7, SLC16A7, KLHDC10, SNORD115-26, SLC2A10, PMS2, LCN2, ENSG00000232431, CD81, ZNF326, AC022034.4,
HSPG2, ENSG00000223745, AP000692.2, ENSG00000272145, EFNB2, TMEM200C, CYLD, ENSG00000258179, FPGS, OSBPL6, CDK11A, COL4A5, ENSG00000276868, YBX1, YIPF3, PTGFR, TRAJ60, SAFB2, MAGIX, ACADL, CSPG4, ENSG00000250115, RFC1, SOX18, UBAC1,
ENSG00000281501, ENSG00000182621, PHTF2, SH3RF3, RNA5SP18, ENSG00000275559, DEPDC4, ENSG00000224497, ENSG00000268230, ZNF396, TBC1D12, AL139384.2, PPP3CC, SPG11, KIF23, ZC3H6, ENSG00000253445, GPN2, CFAP69, HTATSF1, SAMD11, AC016257.1, SETD4, PEX2, CDO1,
HNF4A-AS1, WDR90, C2CD5, MIR219A1, TMEM154, KLHL26, CIT, RASSF3-AS1, RUNDC3A, GMPR, EIF2D, MBIP, CCDC110, ZNF513, ADGRB2, TNNI2, PTPDC1, CD6, SNHG3, TATDN1, SH2D5, RPL3, ENSG00000183674, CCNP, AC020661.4,
MRFAP1L2, SCAMP1, LOC124900537, CFAP36, SLC7A2-IT1, LTF, DEF6, SNORD116-16, SNORD50B, SMIM12, SRSF10, CTC1, ACTN2, ENSG00000251015, AAR2, ECPAS, IDNK, SLC25A33, ENSG00000267518, RRN3P1, SNRPB2, KCNIP2-AS1, LINC02552, RPL6P28, SCARB1,
PRCD, ENSG00000228757, LPIN1, AP003555.2, LOC100506474, ALOX12B, IFI35, HCAR3, ADAMTSL5, HOXC-AS1, TRIM3, TNFRSF21, ABCA6, ANKRD36BP2, CCDC30, DDX51, MAPK7, LARP6, TMX1, SNORD84, AL353803.4, MECOM, WHR1, PMPCA, SCAND3,
AL358933.1, TNFRSF10C, DHX57, TOMM6, KBTBD11-AS1, ENSG00000228169, MCTS2, CARF, PWP1, ATF6B, TFPI, EFR3A, CBR4, TTC14-DT, H2BC3, ENSG00000242337, AC016405.2, ARHGAP17, PRKAR1A, EMSY-DT, LINC00652, MLST8, TAP1, PIDD1, HMGN5,
DAAM2, AC048344.4, SPI1, ENSG00000235280, DYNLT4, UPK2, MTMR11, RELL2, AKAP5, ENSG00000229585, RPA2, TRAM2, MRPL10, FGFR4, STK16, TENM3, OVOL1-AS1, LILRA5, FSIP2, ENO1P3, STAT5B, ABI1, GATA4, ENSG00000229989, AL132857.1,
AL691432.2, AC009902.3, PSMC6, ENSG00000227706, TNPO3, TRBJ2-3, INTS4, DAPP1, FGGY, MT-TN, CTDP1-DT, ACOT9, DUX4, GARNL3, IMPDH1, KRTAP1-3, TIPE1, RNU4-73P, ENSG00000241641, AC211433.2, TPMT, TTC23L-AS1, R3HCC1L, FAM20C, SPATA2L,
ZNF16, VIP, NFE2L2, MRPL45, KHDC1, METTL6, ENSG00000279799, MEDAG, SLC38A2-AS1, ZNF740, RNU6-661P, WASHC2C, PRKX, ENSG00000248238, ENSG00000283234, SLC22A31, SLC39A6, GPR35, PDLIM3, GSDMD, ABHD17B, LMF1, ENSG00000244065, PRIMPOL, RPS10,
C18orf32, NEK7, MKLN1, ANG, ANKRD31, ACOT12, PKP3, NAA80, KCNC4, MAP3K10, MYL3, TGFBR1, VPS50, ENSG00000228750, ENSG00000258465, AC007922.1, SNAP91, ALG10B, RHOXF1-AS1, SNHG15, LINC02064, HDAC5, ENSG00000251357, ZEB2-AS1, HCG9,
ABCC2, AP001107.5, ENSG00000251508, PPP1R35-AS1, IFFO2, TMEM9B, SSNA1, IGHVIII-76-1, RUVBL2, LINC01513, WDSUB1, SREBF1, PRMT2, SRBD1, SETDB1, MT-TY, CDKL4, AC112907.3, WT1-AS, MIR933, LINC02028, PDIA4, ANO8, RNU6-1309P, SNRNP200,
PGLS, SAA1, HIPK1, TUBA3FP, M1AP, SMYD2, ENSG00000280196, MTHFD1L, RNU6-92P, SPATA4, MIF, HSDL2, H4C1, ZFYVE28, IPO9-AS1, RPF1, EIF2B4, PIGK, PAFAH2, AMACR, ENSG00000260905, POLK, RABGGTA, MRAS, AL513314.1,
MIR4258, SLC9A1, GTF2B, CCL3, ENSG00000278773, TMEM216, AL928654.2, SLC22A23, SDC1, HOXD1, PANK1-AS1, ANKRD29, ENSG00000258446, CBX4, XRN1, GLIPR2, ENSG00000258665, ATP6V1E1, HMGA2, TP53I11, NUBP2, LINC02980, MPZL3, ENSG00000244259, RPS6KA3,
ARHGAP45, ENSG00000253720, ENSG00000261439, MIEF1, ST8SIA4, TRIP13, MIR4281, MEIOB, PAPSS1, ENSG00000231304, KCNB1, PLEKHG4B, ENSG00000282206, EHD4, ENSG00000225292, CNGA1, CDYL, MAPK14, ENSG00000260992, RNU6-1271P, AP2B1, ENSG00000260274, AC091820.2, MPC2, CTDP1,
NDE1P2, PCDHGA3, RAP1GAP2-AS1, SMG7, ENSG00000270954, PHACTR4, USP10, UBA6-DT, DNAJC3-DT, AC026691.1, RNU6-576P, TCEANC, HOXC8, PLPP1, PRDM5, ZNF333, SPNS3, AL117332.1, MTATP6P18, ENSG00000255518, NLRP4, IFNAR2, ZNF580, PIGN, CCDC74A,
SIGLEC10, RASSF8, ABCC1, ZNF48, ISY1-RAB43, RHOBTB2, MIR3180-4, AC106799.1, NPEPPSP1, RNA5S17, ISLR2, PDE4A, SNORA73A, AC137590.2, ENSG00000260851, VTRNA1-3, TOP2B, MALAT1, GLT8D1, ENSG00000258957, SPIN4, SNORD53B, ENSG00000227755, TMCC3, AC092068.2,
ADORA2B, MC1R, CHMP5, LENG1, ENSG00000228709, TSC22D1, LRRFIP1, ZNF710, ENSG00000258114, ARFGAP3, GABRA5, ZNF684, PARP12, CEP131, LINC00237, TLR5, C16orf95-DT, SLC39A7, ENSG00000224897, MAL2, ANKRD16, SRGAP1, ARHGAP44, ZNF474-AS1, MXI1,
ENSG00000263829, CLIP1, RNF103, ENSG00000258655, AC242988.1, CST13P, PASK, LOC124906348, ENSG00000116957, BOLA3-DT, CFAP43, CREBBP, KIZ, CDRT15P3, SUN3, ENSG00000276784, STAM-DT, RNF212, EFHD2, C3orf80, ENSG00000279691, SUPT7L, MLF2, UVRAG, ESR2,
EPOR, ENSG00000255139, LCN8, ALDH9A1, UQCR10, RHCG, AC008655.2, NECAP2, CIDECP1, PTH1R, ARHGEF6, SLC25A39, AC097451.1, ZNF433-AS1, DSP-AS1, IL34, ACO2, IRGM, KCTD1, UBR7, AC067930.1, SP9, TFIP11-DT, FNTA, ZNF627,
XKR6, AC019349.1, CCDC86, UHRF1, CD1D, PCDHB9, PLAAT1, LOC645967, JPT1, RBM4B, ENSG00000214297, PGM5P2, MELK, BMP5, ZBTB25, TSPAN3, HEG1, RNA5SP111, ADH5P3, THAP8, PRRG2, SRSF12, COCH, GLRB, HECW1-IT1,
TMEM38B, RNU6-875P, DDHD1, SDCBP, IGLV3-32, TCF12, ZNF420, AL138899.1, NELFB, WDR74, AVPI1, EXTL2, RN7SL592P, GHRLOS, GRIFIN, PTGES3L-AARSD1, REL, AC007639.1, NPM1, ATP5MGP3, AL050338.1, DIRC3, LOC101927847, PPM1H, ANKRD39,
AC092669.1, NARS2, XPO7, PLA2G6, AC026469.1, AP001172.1, ENSG00000222448, IGHV1-67, WARS2-AS1, NUP42, ENSG00000234695, ENSG00000214559, PTPRA, SDHAP4, UBE2F-SCLY, MEGF6, AL121890.3, MTHFSD, LAMB3, AC022916.1, YPEL4, CCDC190, FAM9B, RIF1, HEMGN,
LINC02882, LLPH-DT, R3HDM4, AL031665.2, ENSG00000273154, SGK1, AL162274.1, OTUD6B, AP3D1, RN7SL444P, ULK1, MUTYH, DNAAF4-CCPG1, MASTL, MIR6737, PPWD1, MIR5586, MADD, C10orf67, CHST15, ARC, STING1, GRHPR, MDS2, RASL11B,
MRGPRF, CSGALNACT1, TIMP2, SKI, MAPRE2, ENSG00000242683, CFAP73, AC027288.1, ZNF230, FMO6P, IL1R2, SKAP2, TADA3, BCLAF1, RNU6-550P, PCDHB5, DYNC1I2, CNKSR3, SLAIN1, BBS1, FANCL, AC005013.1, MCAM, AC016773.1, ENPP1,
GCLC, SENP8, CCDC85C, RHOG, SNORA4, RNFT1, DYNLT1, AC004584.1, NAA60, LIMD2, DNAH14, MFSD8, LINC01271, ST6GAL1, CLOCK, FAM86GP, LOC101927468, RAB39B, TXNRD1-AS1, LINC00662, L3MBTL3, USP31, EEF1AKMT2, TIMM17B, PDE3A,
IST1, ENSG00000282840, PWAR5, BAHCC1, SEC14L5, ENSG00000254854, PUF60, ITGA11, LRRFIP2, MFAP5, BRINP2, YIF1A, AC073263.2, APOL4, MESD, BAIAP2L2, AL023803.3, CNTNAP5, ENSG00000249773, CP, EXOSC6, RHEBL1, TCTN3, LBX2, HOXC6,
PPP1R15B, CORO7, ENSG00000268870, SAMD3, RPP25L, COMMD6, BAZ1A-AS1, RASAL2-AS1, ENSG00000268163, MATN1-AS1, ZNF383, PPM1K, ATPAF2, C2, SNORD36C, SNHG5, ENSG00000260342, STRBP, EGFL7, TEFM, ZNF296, TSPOAP1, TKT, FBXL13, ENSG00000280163,
SCUBE3, PDIA6, DCAF1, SYNM, ENSG00000228261, AL035045.1, ATXN7L3B, TMEM229B, ATG12, ENSG00000257921, AC010333.3, SLC10A4, ARHGAP42, IPO13, PCAT7, ENSG00000260498, TRIM39, RMP24P1, SLC36A4, LINC02166, ZNF317, GNB2, ZNF701, AC087392.5, KRT80,
PDPR2P, ENSG00000231909, PPIA, ENSG00000270761, IDE, ITK, CYP1B1, TMEM253, EIF3K, ENSG00000244649, ZMYM1, MIR4522, ENSG00000225914, MAN2B1, RNF43, MIR4674, AP001596.1, DDX11-AS1, PPP4R3B, P3H1, CDC14B, HIKESHIP2, CROT, ZBTB44-DT, SH2D3A,
TMEM121B, ARHGEF18, RPL7P3, TRAF3, ING5, FAM221A, NUDT15, ENSG00000260608, AC124069.1, GAA, MIR4645, RNF213-AS1, LOC646548, SLC8A2, TAFA2, CRYZL1, ENSG00000261427, SCYL3, SETX, NENF, RNU6-912P, ENSG00000283430, TRBJ2-2P, UCN, ZNF141,
RRP36, ZNF503-AS2, DNMBP-AS1, AC068418.1, PIK3C3, ENSG00000183586, TTC21B, APOE, RPS15AP36, EXOSC5, LRRC37A6P, ZNF597, DYNC1I1, GJC1, SVIL-AS1, RSPH14, SLPI, USP37, ZNF229, ATP2A2, CUTC, PCM1, STK24, STX8, MAP4K4,
H3C4, LOC642361, ZBED6, POLR3F, ECM1, PPP1R12B, DOLK, AL138762.1, DHX32, NSMAF, AC128687.2, AL137796.1, EVA1A-AS, HOXA13, ENSG00000105793, CMC4, SSU72, FBXO44, EPSTI1, LOC105370532, THAP7, BABAM2, NACC1, AC008667.3, ZNF699,
AC092675.2, ENSG00000251439, HSD17B12, AFF2, ENSG00000250999, AUH, TMEM128, RPL7P12, C1orf56, FAM227B, FBN1-DT, TRGV9, STK11IP, LGALSL, ENSG00000255508, RNF2, IKZF2, MIR125B1, LINC02908, COL8A2, RAG1, IQCH, DDN, POLR2J4, ENSG00000248288,
LETM2, TRGV4, GOLGA8A, RAB5A, ST8SIA6, AURKAIP1, ENSG00000245958, SNX22, C5orf22, AHDC1, FMO4, SIPA1L1-AS1, HGF, ANKRD6, COBL, TYROBP, PTGR2, MAST1, NABP2, ARF6, ENSG00000256007, MST1L, SUV39H2, FSTL1, TMEM150C,
ALOX5, ALKAL2, DDA1, ARMCX3, CIRBP, AMZ2P1, AC091133.3, INPP5B, ENSG00000225969, OASL2P, CLDN23, GLI4, TSC2, MZT2B, AL352984.1, ENSG00000225640, NDOR1, ENSG00000258017, RNY4P16, INSIG1, NSRP1, PAK1IP1, ENSG00000259579, FAM225B, NEK3,
CYP2E1, RPS10-NUDT3, CACNA1D, RRP7BP, HMGXB4, SDAD1, TM2D2, SENP6, ECEL1, SBNO1-AS1, TRIM28, LOC124900270, ENSG00000272741, DTD2, AL358473.1, NKX2-1, AKR1C1, IGFBP3, LOC101928994, MEPCE, LNCOG, GSDMA, KHK, LIPH, POLR3G,
TST, LINC02609, AC012313.7, CHTF8, AC099343.2, MED16, GAL3ST4, RXRA, C2-AS1, TMEM179B, SMPD4P1, ZNF565, CCDC82, PHF21B, DUSP18, IGKC, ENSG00000261514, NKPD1, NINJ2-AS1, KAT6B, ENSG00000278106, A2M, ENSG00000248696, LOC105374971, PTGS2,
ZBTB8A, DPY19L3-DT, RN7SKP11, POLR2D, HPCA, UBA3, FASTKD3, STRADB, ENSG00000259753, UNG, DYNLL2-DT, DGCR8, ENSG00000225938, ING3, VEGFB, PRCC, BCL2L1, FAM24B, ENSG00000260488, HACD3, ZNF236-DT, COLGALT1, EML1, HYKK, MIR5691,
ARHGAP9, STRN, AASDH, PCDHB6, ENSG00000234775, RN7SKP110, TRBV27, KLRK1-AS1, NAP1L5, RNF130, ZNF230-DT, SUCLG2-DT, LOC100506444, ZNF692-DT, FBXO45, PSKH1, MARK1, LOC101927609, INTS6-AS1, SGK3, USP8, ENSG00000263809, SEC22C, ZNF70, NAPSB,
PARP6, ZMAT3, EXD2, NSMCE2, ATP8B1, ENSG00000233509, DDX3X, ENSG00000249259, LINC02288, MZT1, AL357874.2, CYSLTR1, ENSG00000226803, FPR2, CHODL, FUNDC1, SNORA24B, ENSG00000234811, SMARCD3, ENSG00000271202, PXMP2, AL392172.1, ZNF594-DT, MXRA5, CYBB,
ZNF467, NME9, RBM14, TMEM62, ENSG00000230695, MS4A15, BASP1-AS1, AC006159.1, PAQR4, TMEM263-DT, SLC25A45, TAPT1, TIMM9, SULT4A1, KCNIP1-AS1, MKX, KLHL25, DLGAP1-AS6, RIDA, SNORA71D, ENSG00000255432, CST2, SBNO1, CCDC77, ENSG00000228007,
BTNL9, NTAQ1, ZNF559, SNORA24, GPATCH3, SPSB3, POLR2L, CCNC, GPR108, RSPO2, RAB43, C8G, ZNF844, SAMD4A, ENSG00000254842, SLC10A6, CATIP-AS1, HNRNPA1P49, DFFB, ENSG00000213033, RBM39P1, LINC01902, PRIM1, RPS27P27, RBBP4,
USHBP1, HS3ST3B1, FAM86KP, NEUROG2-AS1, FAHD1, MILIP, INTS3, ENSG00000223398, CDKN1C, CMIP, AC034229.2, NQO2, DENND5A, H2BC13, PLAA, SETBP1-DT, ABCE1, MICALL2, SYT11, WSCD1, ZNF184, MTAP, ENSG00000234283, NUDT16L2P, FARP2,
RNU6ATAC2P, TMCC1, ZNF358, VIM, ENSG00000183308, TRAJ44, AC008443.4, LOC100420802, ENSG00000267778, KMT2A, DUSP16, RNA5SP390, DNAJC25-GNG10, DIP2B, ENSG00000259242, SARS2, DDX19A, BCL9, TMEM145, LAX1, STARD8, RN7SKP175, PHKG2, ACHE, C1GALT1C1L,
RPS17, ENSG00000229609, PPP1R1A, AL021408.1, VHL, PHB1, FOXP4-AS1, S100A2, NUP50, ENSG00000256164, TMEM63A, ENSG00000259315, POLDIP3, UXS1, PRDM15, OXCT2, TBC1D24, RPS6KL1, HELQ, SUOX, HIF1A-AS3, LINC02410, CPEB4, LOC101927822, ENSG00000148362,
RASIP1, MIR662, NHSL3, AC139530.1, KITLG, SRSF1, LSM6, RPL23A, PPP2R2C, ENSG00000237854, ENSG00000265818, WDR73, EIF1B, INSYN2A, SFI1, ENSG00000228340, ZSCAN32, MGST2, RPS27AP4, TRAF5, LILRB4, AC134349.1, LYN, CCDC59, EPB41L4A-DT,
MED30, COX19, CAPNS1, MCF2L2, MRFAP1L1, AC027237.4, FBLIM1, MIR4754, KF456478.1, ANO3, B3GAT1, IFRD1, ROR1-AS1, AC022929.2, PLXNC1, AC027271.1, SCUBE2, NDUFB2, ENSG00000280744, TAB2, ENSG00000258773, YPEL2, MRPL12, RNU6-730P, AC007496.1,
FKBP11, MRPL48, ENSG00000269921, MIR196A2, TP53TG1, HP1BP3, MVK, AVPR1B, ZNF394, SEC24C, DDX39B-AS1, MTND4LP1, ARHGAP35, NDUFS2, BOLA1, FHL1, OXCT2P1, TMEM182, RN7SKP192, AC012507.3, SLC8B1, ENSG00000253273, FBXO31, ZNF23, RAB23,
ZNF549, KTN1, ENSG00000177337, PHTF1, SPATA33, NIBAN1, EIF4G1, DEF8, ENSG00000275981, CBY1, ABCC12, TTC12, ENSG00000271216, DNM3, MRPL11, MIR4285, FAM110A, LOC101927557, ATP1B3, OSMR, CMC1, SMU1, NCAPG2, CTDSP1, ENSG00000273272,
VPS13B-DT, ZSWIM7, LINC00957, ENSG00000270705, PES1, PRNP, ENSG00000200488, Z93930.3, BBS10, MRPL9, ENSG00000267173, MMP11, ARMH2, TMCO2, ZDHHC2, ENSG00000213644, CASP2, PKD2, PLSCR1, ENSG00000255916, FLNB, MAST2, ENSG00000250016, NDUFC1, INPP1,
DRAM1, MPRIP, LOC102723834, TATDN3, RN7SL815P, IGLV1-36, HYI-AS1, STAG1-DT, ENSG00000213050, ENSG00000259179, MCTP1, MIOS, ENSG00000228420, AC084864.1, NSD3, ENSG00000277444, AC011352.1, EIF2AK2, PRKAR2A, ZNF786, AL732292.2, TNS1, MALL, ENSG00000144785, AC018521.3,
AC011747.2, TSPAN4, ENSG00000242507, SLC25A6, SESTD1, ATP1A1, ORC6, ENSG00000215067, XRRA1, LINC01128, DDX60L, SGTA, APOC1, EP300, CLDN7, LOC124905170, MAPK1, SLK, NEMF, MIR145, AC004875.1, ZNF511-PRAP1, MED29, AHSA2P, CERCAM,
ENSG00000279840, RAD51-AS1, AARS1, KIAA1958, ENSG00000273432, RPL23AP79, ZFHX4, DPM3, KDM1A, AC011352.3, CAV2, ENSG00000277465, ENSG00000256591, ENSG00000228814, AC009292.2, AC009961.1, RRP1, SLC9B2, LTC4S, ENSG00000260472, SPAG1, HSPB6, EPHA3, NIPA1, ENSG00000282870,
COL9A3, AC064807.3, PKN3, CABP1, LINC01074, ZC3H10, RPL34P23, ENSG00000271361, MIR4422HG, AC011450.1, ENSG00000278324, OAS2, FAM149DP, RNA5SP207, CTF1, CABP1-DT, AC009093.4, RPL35A, DLST, ZNF57, CLDN3, AC008764.6, AC100835.1, TBC1D23, ENSG00000254348,
SCTR-AS1, H4C12, PROKR1, CENPK, PPIB, MIR548X2, MSR1, GFPT2, ARID1B, NDUFAF7, RN7SKP144, ACTR6, MIDEAS-AS1, ENSG00000238221, TMCO1, CCDC121, TXNL4B, PLCD4, CCDC40, MIR5587, PIK3CG, MYBPH, ENSG00000255121, ARID1A, TLL1,
CTNNBL1, RASGEF1A, UNK, FUT8, PLCG1-AS1, CCDC191, COL5A3, TGFBR3, HYCC2, TLCD1, FAT4, TMEFF2, ENSG00000250600, EIF4EBP2, ELOVL2, CCL3-AS1, CLTCL1, MTHFD1, TMEM259, GADD45A, AP001619.1, ENSG00000229666, MDK, ISCA1, ZNF451,
CALCOCO2, ITIH5, AC078828.1, ZAP70, LTBP1, AP003117.1, ZFAND2A-DT, ENSG00000255327, SYMPK, CHIT1, RHOH, NAPG, ZNF532, AC084082.1, AGK, STARD5, CDKL1, BCAS4, HNMT, RPS21-DT, ENSG00000249141, BEST1, ANXA3, FBN2, TMEM218,
MON1A, TPPP3, DMPK, PCDHB16, AC010737.1, BBS9, LINC02138, AL358472.4, SNX18, PCDH18, SNCAIP, FLNC-AS1, LINC03053, NUDT3, ST6GALNAC2, ENSG00000237728, BCL2L13, ZFX, ENSG00000278144, AL138831.1, ARL4C, LOC124900193, CCDC170, TUBA1B, PITPNA-AS1,
RPL21P18, TRIP11, ENSG00000234076, AC006064.1, KCNT2, GOLT1B, LOC124900532, TXNL1, VWA7, LINC02361, ZBTB33, WDR45B, LINC01139, APC2, LCN12, BTF3, TRBV11-3, SCARF1, ENSG00000275406, ENSG00000226840, MYL11, HEMK2, EBP, AC022196.1, AC126763.1,
ENSG00000215838, MIEN1, C20orf96, ANTXR2, PROSER1, DAB2, TPK1, CHRM1-AS1, ZNF35, ENSG00000258982, ENSG00000280554, RWDD1, GYS1, AC087752.3, ESRP1, XXYLT1, RAB9B, ENSG00000237879, AP003717.1, ENSG00000237298, ENSG00000246889, SRPRB, BROX, MTND4LP24, TPST2,
HACL1, EEIG2, IGF2, TRAV40, RN7SL4P, GPX1, TFPI2, DDX19B, CFAP96, KCNJ2-AS1, WDR83OS, HOXA7, TPD52L1, ENSG00000235021, LOC105370941, ENSG00000260735, ENSG00000283233, IK, CDKN1A, SDK1-AS1, PAICS, ENSG00000269590, MBL1P, AGFG2, SLC27A1,
MIR4287, RAB34, MYHAS, GCH1, GIMAP2, COX6B2, ENSG00000231991, AL160291.1, TEX15, FAM86MP, CSTA, AC068675.1, AL512488.1, AC068580.1, WBP11, AIMP1, COQ10A, GLI3, ENSG00000254027, EHD2, AC009509.2, LAIR1, TRBJ1-2, SRRD, FALEC,
MAP6D1, EIF4H, MIR1250, LINC01483, PHC2, TLCD5, SBSPON, SEMA5B, UAP1, ZSWIM3, SLC35F3, ENSG00000244167, ENSG00000262660, MARCHF3, TMUB2, ENSG00000275613, MIR550B1, ASAP1, CALM2, GCA, ENSG00000188223, RALYL, TSTD2, RPL26, AL392046.1,
BBX, LINC01605, RPL35AP17, LPIN3, AL117335.1, ENSG00000258507, DBNDD1, SWAP70, MIR6781, SNTG2-AS1, ENSG00000223559, ADAMTS9-AS2, GPNMB, ELOVL1, EED, SAR1A, AC092067.1, EPB41L4B, RASA4, ZWILCH, RWDD2A, CCDC192, ZNF213-AS1, MIR3678, GAPDH,
ALG8, LRRD1, AP003354.2, SMPDL3B, SUGP2, LINC00479, ZNF609, MYO3B-AS1, PHLDB3, AL807740.1, LINC02372, RPGRIP1, TBXA2R, HACD2, ZC3H12A, APLP1, AL157392.3, STOML1, CD84, SNORD36B, ENSG00000229931, USB1, PIP4P2, SRM, AC126175.2,
CLDN6, SERPINH1, CDC20, MIR770, LOC124904613, BLTP3A, GPATCH8, AL590302.1, ENSG00000237021, LINC00184, KIAA2012, SSR4, DDX59-AS1, GPRASP3, MEA1, TMEM51, LINC02577, ENSG00000259863, CT83, ENSG00000249494, GDF11, SCIRT, ENSG00000279340, SLC25A3, LINC02643,
TTLL12, NRDE2, HOOK2, SOX2-OT, CDH13-AS2, SLC25A32, GPI, NELFE, CYB5D2, UTS2B, FOXRED2, TMEM191A, RNF7, AC016526.4, AC087276.2, GCHFR, LOC124902629, RN7SL824P, EPN3, EIPR1, Z98884.1, MAPK3, LOC124909376, PEX14, SNORA70G,
AQP5, ENSG00000280320, ENSG00000256804, ENSG00000265028, AL132711.1, ENSG00000229715, DIPK1B, DSCR9, STAT1, FAM162A, AJ006995.1, MGAT4B, MEX3D, MRPS28, GCNT2P1, FEM1C, FBXO48, DNER, AL645924.1, CPSF7, MITF, AC092590.1, NRG2, ENSG00000244036, RNF13,
ENSG00000247735, ENSG00000187172, SMC3, P4HB, RCAN3, DPY19L2P2, SLC16A5, H2AC20, KMT2D, CPSF4L, MIR5093, DHRS4L2, CCDC3, DYNLRB2, AC012676.1, SNRK, FGF2, LOC124900275, ENSG00000259564, AC239800.2, LOC107985688, CD46, HCFC1-AS1, VN1R25P, GGACT,
KLF6, KLF5, HARS2, ATG10, DHTKD1, KATNAL2, AL358790.1, HIRA, SSR1, CAVIN1, LYSMD1, FAM168A, AC132872.1, NGRN, MIR3142HG, TRABD, ARHGAP27P1-BPTFP1-KPNA2P3, ENSG00000278513, NR6A1, MPP7, GCN1, CDYL-AS1, IL17B, SKP2, TALDO1,
ASAH1, AC009487.1, ARL2BP, FKBP4P6, CYFIP1, ACAT1, GLRA3, TMEM186, DIS3L-AS1, ENSG00000267047, LINC02868, ENSG00000267321, RSKR, ENSG00000233225, IREB2, LINC03025, RMRP, GOSR1, ATXN2L, KCNG1, ITPRIPL1, SFMBT2, BCYRN1, NRSN2, DDX19A-DT,
COPB2-DT, S1PR1, RB1CC1, ENSG00000230385, CFLAR-AS1, REEP3, SLC38A1, DDHD2, ATP2A3, OIP5, ENSG00000275468, LINC02833, ENSG00000258999, MAPK8, TRPM3, ADGRG5, ADARB2, METTL27, ELAVL3, MRPS11, FAM227A, ENSG00000239552, AC245884.10, TBX1, ENSG00000230290,
THSD7B, AP003059.2, VPS4B, ENSG00000231808, MIR4466, CD59, AC092336.1, ENSG00000280138, GPR39, RNY4, HAUS8, SNRPF-DT, CCDC146, AC244453.2, H2AC16, LIN52, AL449423.1, AGAP3, RARG, IGF1, AFF3, ZNF114, RHOBTB1, AC026495.1, ENSG00000235101,
RNVU1-15, ALG1L9P, ENSG00000223478, ENSG00000258790, TLK1, ENSG00000280734, ENSG00000223774, MEGF10, NAT14, TOB1, LOC124904795, IGF2BP3, RGMA, SCAP, ATP2B4, C2orf68, AF106564.1, CLK3, SLX9, NSD2, AP5S1, CLTC, RNVU1-24, CD58, CEP83,
RRAGC-DT, ATP6V1A, EIF5B, LOC101927572, SYN2, THAP6, RNA5SP160, ENSG00000225880, ENSG00000274293, B3GALT6, ATN1, SMAD6, CD99, AC025442.1, ALDH7A1, ENSG00000264488, SPRY2, SIRT1, PRR3, ZYX, HNRNPUL2-BSCL2, AFAP1L1, SMARCAD1-DT, TRPC4AP, STK11,
ENSG00000149557, HS3ST5, RABGEF1, RGCC, DHCR7-DT, CCN3, BCL2L12, MYPOP, ENSG00000223725, MDC1, TENT5C, PCDH20, RHBDD1, PPIAP46, ENSG00000256566, ENSG00000267280, GFRA2, PURPL, TM4SF1-AS1, NRXN3, MYO1C, ENSG00000278953, GTF2F2, DDOST, UBL3,
RPL36A, METTL17, ZBTB12, SHISA2, ENSG00000231728, SLC16A2, LTB4R, SPRED3, AKNAD1, ASPHD1, AC015912.3, ZNF311, ENSG00000278543, MYD88, CYP20A1, GNGT2, TADA1, ENSG00000259467, AC084871.1, SYT8, FMNL1, SH3BGR, IGHV1-3, ENSG00000235636, HMGN4,
SLC2A6, MIR5588, DAZAP1, DAW1, GSTM2, MBD1, BTBD7, SDCCAG8, MEAF6, DYNLRB1, RNU6-803P, PNMA2, TBC1D9B, ZC3HAV1L, CERS5, PAX3, AC020559.1, IL17D, ENSG00000277174, CDC50B, FAM204A, LINC00303, AC117498.1, SNORA74B, GHRL,
RAB26, FOLH1, ENSG00000265015, ENSG00000248727, ENSG00000251301, AMOTL1, SLC30A9, ENSG00000271443, CCM2L, MIF4GD-DT, SLFN12L, ARAP2, TAF15, MIR3195, UBA6, SCGB1C1, PXMP4, USP33, NABP1, ALKBH7, LOC105372143, INIP, RGS19, PKD1L2, ATG4D,
VAT1, FUCA1, MAP3K2-DT, INTS10, GRAMD4, PINK1, NDUFC2, NIN, GFM1, AC083880.1, RESF1, MID1IP1, GRID1-AS2, VPS37A, SRRM2, CEP250, AC099811.5, MYO19, DGKH, CTPS1, SH2B2, LDB3, EPHB3, YIPF2, ZNF44,
DAGLB, LOC124900369, JADE1, Z95114.4, ENSG00000261423, RMP64, GPC3, ENSG00000269107, COPG1, HYOU1, KANK1, ENSG00000272896, AASS, TNIP1, ENSG00000279369, ST7-AS1, PTPRH, MIR9-1HG, SNX8, TRAPPC14, POP1, GAS1RR, AL138963.4, VPS53, AC079305.3,
PAIP2, ENSG00000236307, ZMIZ2, DDX24, DPH6-DT, ENSG00000278382, HYI, MIR6870, MGST3, BRAF, PCYOX1L, APOA5, SACK1H, DTL, ENSG00000270632, MIR5696, TNPO2, CIRBP-AS1, NDUFA3, SP100, HSD17B14, DOCK6, RNU1-8P, SLC5A2, MIR7155,
PPP4R4, GBE1, NUP155, ENSG00000236711, VN1R37P, CNTNAP2, IQUB, PIWIL4, DARS1-AS1, TMBIM1, ENSG00000267764, AL031985.3, RETREG1, RSRC1, GCDH, ZNF653, ENSG00000267147, PPOX, HLCS-AS1, ENSG00000241690, LINC00922, SOAT1, AC079174.1, DSEL, IRF9,
KPNB1, LRP1-AS, PRORP, LINC03235, ENSG00000270896, PYGO1, ENSG00000257896, GRIN2A, ENSG00000225039, ENSG00000253798, IGHMBP2, ARMCX2, XPNPEP1, AC093249.2, AP001442.1, CFAP54, DENND1C, PAQR6, FKBP10, SUPT20H, JHY, HOXD3, ENSG00000239408, PELP1-DT, AP000911.1,
ANXA2, CREB3, ZNF331, SNORD38A, LINC02709, PSMD1, LOC105373418, ENSG00000248235, DGUOK-AS1, RNF180, DESI2, CEP76, LOC102723324, GPBP1L1, MYO1D, S100A7, RELA, GART, ENSG00000167807, PDHA1, PNISR, AIRIM, RECQL, PLCH2, AC000403.1,
ENSG00000232142, CDC42EP1, CDC34, GBP2, FCGRT, POC5, FFAR3, MYRIP, ATP2B1-AS1, ENSG00000228404, ENSG00000196826, AC011257.1, PRPF39, ABHD14B, ENSG00000237351, CISH, ING1, MCIDAS, SMPD1, PTRH1, CEP89, PLEKHB2, AC144450.1, ENSG00000233720, ENSG00000271855,
SCAND3-AS1, ACKR2, CDH11, MAMLD1, BDP1, SSBP3, CFAP20, DGKA, CCDC149, RNF103-CHMP3, AP3M2, UBXN8, TESPA1, FLOT2, ANGPT1, ENTPD6, ENSG00000225981, NFKB2, AC006435.3, DCAKD, YOD1, H2AC4, SHLD3, C3orf62, MRPS21,
ENSG00000266251, KANTR, BOP1, PGM2L1, NRCAM, ANKS6, C19orf81, ENSG00000267325, ENSG00000255198, CD24, CCNJL, FIRRE, PTPN4, ZNF793-AS1, GJA1, MTX1, STX4, MIR525, ZDHHC13, DCAF6, HOXA5, MAP3K7, QDPR, MRPL14, VCPIP1,
WDR4, ORC1, AC092143.2, ZNF75D, LOC101927269, AL022313.2, NEFL, KIF22, ENSG00000176700, FES, SRI, SEMA3B, PLCL1, MIR6821, ENSG00000225746, SLC2A12, ENSG00000277572, ZNRF1, GPR157, FER1L4, HOXB7, KLHL20, KIAA0319, RPS27L, SPO11,
SCP2, MIR130AHG, CDKL5, KRCC1, LINC02268, ZNF75A, HAGHL, SMG1P1, HOXA11-AS, TMEM223, ZSCAN31, NCKAP1, UBE2N, TRAPPC4, CCNYL2, ENSG00000250222, FBXO30, EME1, TDRP, APEX1, AL157400.5, ZBTB10, ENSG00000267905, H4C16, DOCK2,
ARLN, CRY2, RNU7-90P, PPME1, AL359636.1, ZNF677, ENSG00000217041, ENSG00000232065, HCST, CCDC12, ENSG00000206145, GTPBP3, CMBL, ALDH1A3-AS1, AC073657.1, KCTD3, MAP2K2, RPL26P8, CAVIN2, ENSG00000279886, DMAC2, INPP4A, NPLOC4, ENSG00000257545, NMNAT2,
LSS, SCPEP1, KRT7, ATF3, UGT8, NHP2, ZNF646, AC015712.7, PCDHGA4, FAM50B, NDUFA8, FEZF1, TLNRD1, ATAD2, ZSWIM4, AC007349.1, HSDL1, KIAA1755, LINC02824, TEX14, AP001269.4, ENSG00000249332, MNX1, GLDN, PPP6R2,
IBTK, LOC729532, CPA2, RNF220, GAD1, FAM149A, TMEM17, ENSG00000227959, PABPC1, DENND4A, NGEF, METTL1, HS1BP3-IT1, ENSG00000150526, ANKHD1, CRBN, HNRNPA0, SCGN, SSH2, PPFIA2, PLD5, TMEM237, MORN4, CICP28, UBE2I,
AC007881.2, AC137579.1, HCG11, MT-TC, SNORD116-21, RBMS1, ENSG00000267760, RASSF2, ZNF429, TIMCC, PCDH19, FNBP4, MAPK8IP1, AK8, FAM13B, ACTN4, SERBP1, HJURP, FBXW8, CYSTM1, ZNF672, RNA5SP19, AC026461.3, ZNF441, NEPRO-AS1,
LOC124909425, MT3, SLC25A26, CTBP1-DT, AATF, CMTM6, ENSG00000273155, ZBTB42, THBS1, SLC67A2, CRIP1, CXXC4, AL356259.1, ANP32A, ENSG00000279283, GNA11, ATP5MK, PSMA3-AS1, OGG1, DNAAF3-AS1, PCSK9, PACRG, SLC7A5, SLC1A4, TIGD3,
XNDC1N, AP001363.2, SELENOS, MIR6768, ENSG00000251131, ZBTB43, NHSL2, ENSG00000248161, HEBP1, HEATR3, ZNF91, HEYL, ENSG00000163602, USP1, AC068987.2, ENSG00000249378, NME1, MBD4, CBL, ENSG00000271918, MZT2A, MIR3912, SMCR8, C6orf47, ENSG00000279391,
KDM4C, SLC25A51, HDIP1, CDH9, DSN1, RPS2P37, NUBP1, MARCHF9, HPCAL4, NR2F1-AS1, FHDC1, MIMT1, AC114803.1, B4GAT1-DT, BTN3A1, CCNG2, TSPAN5, PIANP, ACRBP, AC027243.2, AHR, AC100778.1, MRPS6, SOWAHD, MIR4273,
LINC02614, DTX3L, PACSIN2, SPTB, RNA5SP531, ZFYVE26, AP4S1, RPS13, WNT9B, MTNAP1, AFAP1-AS1, ALDH16A1, LACTB2, LINC00639, KCNIP3, RBKS, MVD, TSKU, ENO2, NETO1, POLR3E, RBM34, LINC02909, ENSG00000232220, MIR526A1,
ENSG00000260282, CRTAP, PDCD4, ENSG00000261242, FKBP1A, EHBP1, ENSG00000252211, PRKCSH, CEP112, ADH5, MAHAC, SEC22B, TMEM220-AS1, QKI, RPUSD2, NAA20, ACTL6B, ENSG00000236852, DOK2, ENSG00000279865, CDKL3, UBALD2, AC104777.1, AL161669.3, LRBA,
ENSG00000225422, MIR3936HG, MYH14, BTF3L4, TP53BP1, C1QA, AL118558.3, AC010907.2, TRIM52, ENSG00000277599, LRP11, AL034428.1, NSD1, MIR9-3HG, MFSD11, CHRM4, EIF4ENIF1, CUEDC1, ZNF277-AS1, SRR, FAM43B, GSTA4, ENSG00000249363, PRKAR2B, NSMCE4A,
RNF145, AC008147.1, C4BPB, HSPA14, AC092117.1, GMPR2, MIR548M, SERTAD4, RNF5, ENSG00000234336, ENSG00000272894, TIMM23B, MON1B, ADAMTS15, LOXL3, ASPH, CXCL6, LSM8, N4BP1, CHST13, ENSG00000279035, AC126768.2, AGT, AC074344.2, REPIN1,
SLU7, HAUS3, AKIP1, ZBTB35, SLC16A6, ENSG00000255790, HOMER3, FAAP24, UMPS, RALB, TUBB6, AC015967.1, RFC4, TPTE, ENSG00000174840, NOP35P1, CHAC2, CCT5P1, ZPLD1, CST9, RNU6-704P, ENSG00000225446, AL390066.1, MDH1, MYH9,
APOBEC3G, RBM12B, CSRP2, MAPRE3, CCDC14, TMEM127, NCAM1-AS2, RIC8B, LINC02906, FBXO8, ZBED5, PRTN3, CLEC17A, SLX4, ENSG00000280155, HISLA, NEMP1, COX10, RAB2B, ENSG00000250705, MYG1, ZNF833P, PJVK, AC004257.1, IBA57,
SLC52A2, ENSG00000280916, PLEKHG2, RNU1-2, PCDHB14, PRELID2, SARNP, FAM8A1, ZNF800, ENSG00000217004, N4BP2, ALG2, DHRS7, MIR378A, RBM42, ATL1, MPPED2, ENSG00000249065, TACO1, NDST1, BORCS7, SNORD49A, PDE2A, UNC13B, AL627230.2,
SIK2, ENSG00000258380, ZNF669, GTF2H1, RPS2, DMWD, TRIM36, ENSG00000279271, TCHP, MBNL1-AS1, ZNF491, ZNF865, AK7, DENND1B, LINC01149, ALX4, EFNA5, UBL7-DT, RNA5SP174, PYCR3, ENSG00000267228, LITATS1, LINC01485, MIR6853, TMEM52B,
PPP1R26-AS1, PSMB1, AP000997.3, ACY1, TNFRSF1A, ZBTB39, CDT1, ENSG00000164393, TRIM25, RNF170, RAD18, LRRC47, FAM229A, AC016737.2, HMGB1, FBXL2, LOC124901405, ENSG00000276496, PTPRF, CNTLN, TPM1, EDEM2, RNF32-DT, DNAJC4, ANXA6,
PHF20, GRB2, AC006450.1, CD93, CHURC1, ZNF713, ENSG00000249838, ROBO4, LINC01758, ENSG00000226864, LRRC71, EMBP1, ENSG00000225935, RPP25, AP001972.4, WDR53, SEPTIN2, SYNGR1, CTSD, ENSG00000244480, VAMP5, RPL32, COL1A2, PIK3CA, RNU6-611P,
APCDD1, RPL23, RIBC1, ZNF678, AL162171.1, ATP6V0D1-DT, MIR548AL, LAMC3, CDC123, OCRL, AC016738.1, ENSG00000271119, TOP6BL, CHTOP, CALCR, NHLRC2, ENSG00000225173, TOR4A, PPIEL, LNCTAM34A, TLDC2, LINC02593, PKM, DESI1, VLDLR-AS1,
BX323046.1, HS3ST2, AL158151.3, PSMB5, RUSF1-DT, FUNDC2, SNHG25, AC008572.1, NCOA2, UTP6, AP000864.1, RMC1, STK33, HTRA1, TSC22D3, TBX3, RNA5SP334, DPYD, BDNF, AQP3, SEZ6, MCM3AP-AS1, ZFC3H1, LOC105377134, PKNOX1

Factor: BRD9 (bromodomain containing 9)
